PD231732
Homo sapiens, Probes & Drugs

Targets (4):
- ALOX15 (arachidonate 15-lipoxygenase): biochemical pActivity 5.5
- HSD17B10 (hydroxysteroid 17-beta dehydrogenase 10): biochemical pActivity 4.5
- RORC (RAR related orphan receptor C): biochemical pActivity 6.45
- TP53 (tumor protein p53): biochemical pActivity 5.15
